# PD005376

Organism: Homo sapiens
Source: Probes & Drugs

Targets (5):
- FBP1 (fructose-bisphosphatase 1): inhibitor; biochemical pActivity 5.96
- FBP2 (fructose-bisphosphatase 2): inhibitor
- LTA4H (leukotriene A4 hydrolase): inhibitor
- MKNK1 (MAPK interacting serine/threonine kinase 1): cellular pActivity 4.24
- MKNK2 (MAPK interacting serine/threonine kinase 2): cellular pActivity 4.22
